Gene list: PMC6053177-pone.0200680.s007.xlsx-Up-regulated proteins-Symbol Name
Species: Homo sapiens
Database: Enrichr library Rummagene signatures
Study: PMC6053177
Set type: gene sets mined from supplementary tables of open-access papers
Resource: https://rummagene.com/

Labelled up (116):
CKMT1B, WARS1, IFIT3, MAP2K2, PLS1, NHERF1, FAM114A1, MRPL44, AIMP1, TRIM15, SCG2, GSTA2, DSTN, NMI, ACAA1, GSTA1, DUSP3, ACOT13, LASP1, EPS8L2, SNRPB, SULT1A2, MMUT, NDUFA5, EPHX2,
SMARCC2, EXOSC4, BANF1, SULT1A3, RPL23A, TIMM50, GSTA3, PSMB4, CAV1, PSMB3, SHMT1, SLMAP, LMO7, GPX2, SFN, SNRPB2, CAPRIN1, EZR, UTP14C, IFIT1, PRELP, GNL3, ENOPH1, PDZK1, PDZK1P1,
UTP14A, NCAPD2, ADRM1, ATP5MK, GSTA5, MRPS35, EPPK1, SULT1A4, GSDME, BCL2L15, CBX3, MRPS27, PPA1, MYO1A, S100A10, CAPG, GCLC, LAP3, LGALS3, SULT1A1, RPL14, ADA, EIF4B, OAS2, CMPK1,
ASPN, ANXA13, CKMT1A, ANP32E, TIMM44, CAVIN2, ISG20, FBL, RPL7A, MRPL11, MAOA, OCIAD2, PUS7, AP1G1, SCAF8, CSTB, CD2AP, RPA2, SMPDL3A, UGT8, RPL18A, TAP1, YBX1, PPIL3, EWSR1,
SPATS2L, ACBD5, PTGR1, TAP2, CAST, S100A4, DUT, SOD2, MRPL4, IFIT1B, H2AZ1, FAU, RPS14, HSD17B11, C1QBP, KRT8
